Gene set: developmental pigmentation (GO:0048066)
Species: Danio rerio
Database: FishEnrichr library GO Biological Process GeneRIF Predicted zscore
Set type: genes predicted for the term from their co-expression with genes already linked to it

Genes (98):
- ackr3b (atypical chemokine receptor 3b)
- adgrg6 (adhesion G protein-coupled receptor G6)
- ajuba (ajuba LIM protein)
- akt2 (AKT serine/threonine kinase 2)
- and1 (actinodin1)
- and2 (actinodin2)
- anxa3a (annexin A3a)
- atp6v0ca (ATPase H+ transporting V0 subunit ca)
- bace2 (beta-secretase 2)
- boc (BOC cell adhesion associated, oncogene regulated)
- cav1 (caveolin 1)
- cavin1b (caveolae associated protein 1b)
- cct2 (chaperonin containing TCP1, subunit 2 (beta))
- cd2ap (CD2 associated protein)
- cdh2 (cadherin 2, type 1, N-cadherin (neuronal))
- cdon (cell adhesion associated, oncogene regulated)
- cfl1l (cofilin 1 (non-muscle), like)
- col12a1a (collagen, type XII, alpha 1a)
- col12a1b (collagen, type XII, alpha 1b)
- col18a1a (collagen type XVIII alpha 1 chain a)
- col1a1a (collagen, type I, alpha 1a)
- col1a1b (collagen, type I, alpha 1b)
- col2a1b (collagen, type II, alpha 1b)
- col4a5 (collagen type IV alpha 5 chain)
- col4a6 (collagen, type IV, alpha 6)
- crabp2a (cellular retinoic acid binding protein 2, a)
- creb3l2 (cAMP responsive element binding protein 3 like 2)
- dlx3b (distal-less homeobox 3b)
- dusp6 (dual specificity phosphatase 6)
- eif3ha (eukaryotic translation initiation factor 3, subunit H, a)
- ephb4b (eph receptor B4b)
- ewsr1a (EWS RNA binding protein 1a)
- fbn3 (fibrillin 3)
- fgfr2 (fibroblast growth factor receptor 2)
- foxc1b (forkhead box C1b)
- fzd2 (frizzled class receptor 2)
- fzd7a (frizzled class receptor 7a)
- gbx2 (gastrulation brain homeobox 2)
- gdf6a (growth differentiation factor 6a)
- gja4 (gap junction protein alpha 4)
- gli2a (GLI family zinc finger 2a)
- gpc4 (glypican 4)
- grhl1 (grainyhead like transcription factor 1)
- gsk3ba (glycogen synthase kinase 3 beta, genome duplicate a)
- hes1 (hes family bHLH transcription factor 1)
- hmcn2 (hemicentin 2)
- inppl1a (inositol polyphosphate phosphatase like 1a)
- irx4a (iroquois homeobox 4a)
- isl2a (ISL LIM homeobox 2a)
- ism1 (isthmin 1)
- itga8 (integrin subunit alpha 8)
- itgb1a (integrin subunit beta 1a)
- jag1b (jagged canonical Notch ligand 1b)
- jupa (junction plakoglobin a)
- kita (KIT proto-oncogene, receptor tyrosine kinase a)
- klf6a (KLF transcription factor 6a)
- krt8 (keratin 8)
- lamb1a (laminin subunit beta 1a)
- lum (lumican)
- meis1b (Meis homeobox 1 b)
- mmp11a (matrix metallopeptidase 11a)
- mmp14a (matrix metallopeptidase 14a (membrane-inserted))
- mmp14b (matrix metallopeptidase 14b (membrane-inserted))
- myo1b (myosin IB)
- myo5b (myosin VB)
- naca (nascent polypeptide associated complex subunit alpha)
- net1 (neuroepithelial cell transforming 1)
- notch3 (notch receptor 3)
- nr2f1a (nuclear receptor subfamily 2, group F, member 1a)
- opn5 (opsin 5)
- pax7b (paired box 7b)
- pcdh18b (protocadherin 18b)
- pdgfra (platelet-derived growth factor receptor, alpha polypeptide)
- plin6 (perilipin 6)
- pmela (premelanosome protein a)
- ptgdsb.1 (prostaglandin D2 synthase b, tandem duplicate 1)
- rab11a (RAB11a, member RAS oncogene family)
- rpl5a (ribosomal protein L5a)
- s1pr1 (sphingosine-1-phosphate receptor 1)
- septin9a (septin 9a)
- six3b (SIX homeobox 3b)
- slc24a5 (solute carrier family 24 member 5)
- slc45a2 (solute carrier family 45 member 2)
- slc6a9 (solute carrier family 6 member 9)
- sox10 (SRY-box transcription factor 10)
- sox5 (SRY-box transcription factor 5)
- sox9a (SRY-box transcription factor 9a)
- sp9 (sp9 transcription factor)
- sparc (secreted protein, acidic, cysteine-rich (osteonectin))
- tfap2a (transcription factor AP-2 alpha)
- tfap2c (transcription factor AP-2 gamma (activating enhancer binding protein 2 gamma))
- tp53bp2a (tumor protein p53 binding protein, 2a)
- tp63 (tumor protein p63)
- twist3 (twist3)
- vap (vascular associated protein)
- vsx1 (visual system homeobox 1 homolog, chx10-like)
- wnt5b (wingless-type MMTV integration site family, member 5b)
- yap1 (Yes1 associated transcriptional regulator)
